EP300 A549 hg19
Homo sapiens, Enrichr library ENCODE TF ChIP-seq 2015

Set type: target genes near binding peaks of a transcription factor in ChIP experiments
Resource: http://genome.ucsc.edu/ENCODE/downloads.html

Genes (1363):
AAAS, AAGAB, AAR2, AARS1, AATF, ABCB6, ABCC3, ABLIM1, ACOX1, ACTN4, ACTR3, ADAM17, ADAR, ADAT2, ADPGK, ADPRS, AFF4, AGR2, AJUBA, AKAP10, ALDH7A1, ALDOA, ALG10, ALG10B, ALG2,
ALG3, AMDHD1, AMDHD2, AMN1, AMZ2, ANAPC13, ANAPC2, ANG, ANKMY2, ANKRD1, ANKRD40, ANLN, ANP32A, ANP32E, ANTXR1, AP1G1, AP2B1, AP5Z1, APBB3, APOM, AQR, ARHGAP1, ARHGAP24, ARHGAP5-AS1, ARHGDIA,
ARHGEF39, ARL1, ARL4A, ARL6IP1, ARL6IP6, ARL8B, ARMC1, ARMC8, ARRDC2, ASAP1, ASB3, ASB6, ASB7, ASH2L, ASXL1, ATAD2, ATAD2B, ATF4, ATF6, ATG13, ATG16L1, ATG16L2, ATG5, ATL3, ATP6V1D,
ATP6V1G1, ATR, AUP1, AURKAIP1, AZI2, BACC1, BANF1, BAX, BAZ1B, BBIP1, BCL6, BCS1L, BFAR, BIRC3, BIRC5, BIRC6, BKGD, BLOC1S1, BLOC1S1-RDH5, BLOC1S2, BLOC1S3, BMS1, BMS1P4, BNIP1, BORCS7,
BORCS7-ASMT, BRD8, BRF2, BRIX1, BRPF1, BRWD1, BTG1, BYSL, C11orf86, C12orf57, C17orf75, C19orf48P, C1RL, C1S, C2CD3, C2CD5, C2orf68, C3, C3orf38, C5, C6orf52, C9orf43, C9orf85, CALM2, CAMK2D,
CAND1, CAPNS1, CASC3, CAST, CAVIN1, CBLL1, CBX3, CCAR2, CCDC107, CCDC121, CCDC142, CCDC43, CCDC47, CCDC77, CCDC80, CCDC86, CCN1, CCN2, CCNC, CCND1, CCNG2, CCNT1, CCNT2, CCT4, CCT5,
CCT6B, CD109, CD2BP2, CD55, CD68, CDC123, CDC27, CDC37L1, CDC73, CDIPT, CDK12, CDK4, CDK5RAP1, CDKL3, CELSR3, CENPF, CENPO, CENPP, CENPU, CEP120, CEP350, CEP44, CEP95, CFAP20, CGGBP1,
CHMP1B, CHMP2A, CHTOP, CIAO2A, CIPC, CITED2, CLCN7, CLHC1, CLPB, CLTC, CLU, CMC2, CMTM3, CNST, COA1, COA6, COASY, COG8, COMMD2, COMMD4, COMMD9, COMTD1, COPS2, COPS4, COPS5,
COPS7A, COPS7B, COQ10A, COQ10B, COQ4, COQ5, COX16, COX20, COX7A2, CP, CPA4, CPEB2, CREBL2, CREM, CSNK1D, CSNK2A1, CSTF1, CT62, CTNNB1, CTNS, CTR9, CTU1, CUEDC1, CUL2, CUL4A,
CWC25, CWC27, CXCL5, CYB5D1, CYCS, CYP4F11, CYP4F3, CYP51A1, CYREN, DBI, DCAF10, DCAF6, DCP1A, DCPH1, DCTN6, DDB2, DDIT3, DDX18, DDX19A, DDX21, DDX41, DDX51, DDX54, DDX59, DEDD2,
DGUOK, DHX38, DHX8, DIAPH1, DIMT1, DIS3L2, DKK1, DLD, DMAC2, DNAAF10, DNAJA1, DNAJB1, DNAJB2, DNAJB6, DNAJC14, DNAJC2, DNAJC25, DNAJC25-GNG10, DNAJC27, DNAJC27-AS1, DPAGT1, DPP3, DPP8, DPP9, DPY19L4,
DR1, DRG2, DST, DSTN, DSTYK, DUS1L, DUS2, DUSP4, DVL2, DYNC2I1, DYRK1B, DZANK1, E2F8, EARS2, ECE2, ECH1, ECI1, EED, EEF1A1, EEF1B2, EFCAB7, EFTUD2, EGOT, EIF1AD, EIF2A,
EIF2D, EIF2S1, EIF3E, EIF3F, EIF3K, EIF3M, EIF4A2, EIF4E2, EIF4G2, EIF5, EIF5A, EIPR1, ELOVL6, ELP5, EMC4, EMC7, EME1, EME2, EMG1, ENC1, EPCIP-AS1, EPM2AIP1, EPN1, EPS8, ERCC1,
ERCC5, ERCC6L2, ERF, ERI2, ERLEC1, ERLIN2, ERP29, ESF1, ESYT1, ETF1, ETFA, EWSR1, EXOSC4, EXOSC6, FAAP24, FADS1, FADS2, FAHD1, FAM133B, FAM216A, FANCC, FASTKD5, FBXO17, FBXO36, FBXO46,
FBXW8, FDPS, FEM1B, FERRY3, FGA, FIBP, FIGN, FIZ1, FLJ40852, FNTA, FNTB, FOS, FOSL1, FOXA2, FRA10AC1, FRG1, FSCN1, FUNDC2, FUS, FZD2, G6PC3, GABPB1, GABPB2, GALK2, GALNT14,
GARS1, GAS5, GATC, GBA1, GCC2, GCLM, GCNT2, GCNT3, GDF15, GEMIN7, GFM1, GFM2, GGA1, GIN1, GINS3, GIPC1, GLA, GLOD4, GNB2, GNG5, GOSR2, GOT2, GPBP1, GPC6, GPN3,
GPR39, GPRC5A, GPS2, GRN, GRPEL2, GSR, GSTCD, GSTZ1, GTF2A1, GTF2H1, GTPBP4, H1-3, H2AC12, H2AC15, H2AC17, H2AC20, H2BC11, H2BC4, H3C11, H4C1, H4C11, H4C12, H4C13, H4C3, H4C4,
H4C9, HADHA, HADHB, HAGH, HARBI1, HAUS5, HAVCR1, HEMK1, HES1, HEXA, HEXA-AS1, HIBADH, HIGD2A, HILPDA, HJURP, HMG20A, HMGB2, HMOX1, HNRNPD, HNRNPH2, HNRNPH3, HNRNPU, HNRNPUL1, HP1BP3, HPD,
HPS5, HRCT1, HRH1, HSD17B11, HSPA2, HSPA8, HSPA9, HSPB1, HTR1D, HUS1, ICE2, ID2, IDH3B, IDI1, IER2, IER3, IER5, IER5L, IFRD1, IFT20, IFT38, IFT56, IFT80, IGHMBP2, IL4I1,
ILF3, INAVA, INO80B, INO80B-WBP1, INO80C, INTS1, INTS10, INTS12, INTS14, INTS4, IPO4, IPPK, IQCH, IRF9, IRGQ, ISG20, ISL2, IST1, ISY1, ISY1-RAB43, ITFG2, ITGAV, ITGB1, ITGB1BP1, ITGB3BP,
IVNS1ABP, JADE1, JRK, JUN, JUNB, KANSL3, KAT5, KBTBD4, KCTD10, KCTD5, KDM1A, KDM3A, KDM4C, KDM5A, KIAA0586, KIAA0753, KIF11, KIF18B, KIF20A, KIF21A, KIF22, KIF9, KIFBP, KLF10, KLHDC10,
KLHL12, KLHL18, KLHL20, KLHL5, KLLN, KRR1, KRT18, KRT8, KRT80, KRTCAP2, LAMB1, LAMP1, LAMTOR1, LAMTOR2, LAPTM4A, LARP4, LATS2, LBR, LDHA, LDHB, LIG1, LINC00173, LINC00261, LINC00313, LINC00479,
LINC01547, LINS1, LNP1, LOC100128126, LOC100129726, LOC100129961, LOC100130275, LOC100130581, LOC100131496, LOC100131564, LOC100132356, LOC100216001, LOC100268168, LOC100289361, LOC100302650, LOC100422737, LOC100505676, LOC100505783, LOC100506083, LOC100506190, LOC100506668, LOC100506810, LOC100506939, LOC100507250, LOC100507266,
LOC100507300, LOC100507501, LOC145783, LOC146336, LOC150776, LOC201651, LOC253039, LOC283089, LOC284080, LOC284751, LOC284801, LOC286190, LOC387723, LOC388796, LOC439990, LOC440028, LOC441177, LOC643770, LOC647323, LOC647979, LOC652276, LOC728066, LOC728558, LOC729013, LOC730091,
LOC81691, LPP, LRCH4, LRPPRC, LRRC27, LRRC47, LRRC49, LRSAM1, LSG1, LUC7L3, LURAP1L, LY6K, LYPD1, LYSMD1, MAFG, MAFG-AS1, MAML3, MAP3K8, MAPK1IP1L, MAPK6, MAPK7, MARCHF7, MARCHF8, MARS1, MATCAP2,
MBLAC2, MBTPS2, MCEE, MCM8, MCOLN1, MDC1, MDH1, MDH2, MDM2, MDM4, ME1, MED11, MED18, MED20, MED23, METTL15, METTL25, METTL2A, MFSD1, MGAT1, MIEN1, MINDY2, MIR1538, MIR1908, MIR1915HG,
MIR193B, MIR3175, MIR3188, MIR3190, MIR3191, MIR320A, MIR3676, MIR3936, MIR4276, MIR4453HG, MIR4519, MIR4521, MIR4651, MIR4710, MIR4754, MIRLET7BHG, MIS18BP1, MITD1, MLF2, MLH1, MMAB, MPHOSPH10, MPLKIP, MPV17, MRM1,
MRM3, MRPL1, MRPL20, MRPL21, MRPL24, MRPL27, MRPL30, MRPL34, MRPL35, MRPL38, MRPL44, MRPL45, MRPL45P2, MRPL46, MRPL48, MRPL58, MRPS11, MRPS12, MRPS15, MRPS16, MRPS23, MRPS31, MRPS33, MRPS34, MRPS7,
MTERF1, MTERF4, MTF2, MTIF2, MTMR9, MTREX, MUS81, MYCBP2, MYG1, MYL12A, MYL6, MYO1E, MYOF, NAA20, NAA38, NAGLU, NAMPT, NANP, NAPA, NCBP3, NCEH1, NCOA3, NCOR1, NDUFA11, NDUFA3,
NDUFAF1, NDUFAF5, NDUFB3, NDUFB9, NDUFS1, NDUFS3, NEURL2, NFAT5, NFE2L2, NFIA, NFKB2, NFX1, NFYB, NHLRC2, NIBAN2, NIF3L1, NIP7, NKAPP1, NKIRAS1, NKIRAS2, NLE1, NME1, NME1-NME2, NMRAL2P, NOC4L,
NOCT, NOL10, NOL3, NOL7, NOL8, NOLC1, NOP2, NOP53, NOP58, NOSIP, NPLOC4, NQO1, NR1H2, NR2C1, NR4A2, NR4A3, NR6A1, NRAD1, NRDC, NSA2, NSL1, NSMCE2, NUCLEOLIN, NUDCD3, NUDT5,
NUDT9, NUF2, NUFIP2, NUP107, NUP214, NUP85, NUP88, NUPR1, NUTF2, OGA, OLMALINC, OPA1, ORC2, OSER1, OSGIN1, OSGIN2, OSMR, OTUD7B, PA2G4, PAF1, PAFAH2, PAGR1, PAK1IP1, PAN2, PANK2,
PARK7, PARL, PARPBP, PART1, PCBP1, PCID2, PCM1, PCNX4, PCYT1A, PDAP1, PDCD4, PDCD6, PDE12, PDE4A, PDGFD, PELP1, PEMT, PEPD, PEX3, PEX39, PFKM, PGBD4, PGD, PGS1, PHB2,
PHYH, PIGB, PIGL, PIGO, PIP4K2B, PKM, PLEKHH3, PLPP3, PLPP6, PMM2, PMS1, PMVK, PNN, PNPO, POC1B, POC1B-GALNT4, POC5, POFUT3, POLD1, POLD3, POLE3, POLR1A, POLR2A, POLR2C, POLR2I,
POLR2J4, POLR2L, POLR2M, POLR3D, POLR3E, POLR3F, POLRMT, POMT2, PON2, POR, PPIB, PPOX, PPP1R15B, PPP1R3C, PPP4R3A, PPP4R3B, PPP5C, PPRC1, PQBP1, PRDM10-DT, PRKAB1, PRKAB2, PRKAG1, PRMT3, PRPF31,
PRPF6, PRR14L, PSMA4, PSMB7, PSMC3, PSMC5, PSMD11, PSMD3, PSMD4, PSMD5, PSMD7, PSMD9, PSME3, PSMG3-AS1, PTCD3, PTEN, PTGES3, PTGR1, PTGS2, PTMA, PTP4A1, PTRH2, PUF60, PUM1, PUM3,
PUS1, PYCR2, R3HDML, RAB11A, RAB1A, RAB30, RAB34, RACK1, RAD1, RAD23B, RAD50, RAD52, RAD54L, RAD9A, RAD9B, RAF1, RANBP2, RASSF9, RBBP5, RBKS, RBL1, RBM14, RBM14-RBM4, RBM25, RBM28,
RBM39, RBM4, RBM43, RBSN, RECQL5, REXO4, RFX5, RGS5, RHBDD2, RHBDD3, RHCG, RIC8B, RIF1, RMND1, RMRP, RNASE4, RNASEH1, RNASEH1-DT, RNASEK, RNASEK-C17orf49, RND3, RNF121, RNF145, RNF207, RNF216,
RNF216P1, RNF43, RNU11, RNU12, RNU4ATAC, RPGR, RPH3AL, RPL10A, RPL12, RPL13, RPL22, RPL23A, RPL24, RPL26, RPL26L1, RPL27, RPL29, RPL3, RPL32, RPL35, RPL36A, RPL36A-HNRNPH2, RPL37, RPL38, RPL4,
RPL5, RPLP0, RPP14, RPPH1, RPRD1B, RPS11, RPS12, RPS15A, RPS20, RPS25, RPS26, RPS27, RPS27L, RPS3A, RPS6, RPS7, RPS9, RRAGA, RRM1, RRP15, RRS1, RSRC2, RSRP1, RTTN, RUSC2,
S100A13, S100A3, S100A6, S100PBP, SACM1L, SAE1, SAP30BP, SASS6, SAV1, SCAF11, SCAMP3, SCARNA2, SCD, SCNM1, SCYL3, SDHAF1, SDSL, SEC11A, SEC13, SEC14L1, SEC31A, SECISBP2, SECISBP2L, SELENOH, SELENOT,
SELENOW, SEMA3C, SEMA4B, SEPTIN2, SEPTIN7, SEPTIN9, SERP1, SERPINB9P1, SERTAD1, SF3A3, SGO2, SH2D4A, SH3RF2, SHPK, SIK1, SIRT1, SIRT4, SIRT6, SKAP2, SKIL, SLC25A11, SLC25A32, SLC25A51, SLC25A53, SLC30A6,
SLC35A4, SLC35A5, SLC38A10, SLC39A3, SLC3A2, SLC45A4, SLC51B, SLC6A6, SLC7A5, SLX9, SMARCAL1, SMARCD1, SMARCD2, SMARCE1, SMC4, SMCR8, SMG5, SMG8, SMG9, SNAPC5, SNHG1, SNHG11, SNHG15, SNHG20, SNHG7,
SNORA67, SNORD12C, SNORD32A, SNORD49B, SNORD60, SNRNP200, SNRNP35, SNRNP70, SNRPA, SNRPA1, SNRPB, SNRPB2, SNRPE, SNRPG, SNX5, SPATA12, SPHK2, SPNS1, SPRED2, SPRY4, SPRYD4, SPSB2, SREK1IP1, SRFBP1, SRI,
SRRT, SRSF1, SRSF2, SRSF7, SRXN1, SSBP1, SSBP2, SSBP4, SSH2, SSNA1, ST20, ST6GAL2, STAT1, STAT2, STEAP2, STOML2, STRAP, STX16, STX16-NPEPL1, STX18, STX6, STYXL1, SUDS3, SUMF1, SUMO2,
SUPT16H, SUPT7L, SURF6, SYP, TAB1, TACO1, TAF1D, TAF2, TAMM41, TARBP2, TARDBP, TARS2, TATDN1, TATDN3, TBC1D19, TBL1X, TBL3, TCF12, TCP1, TCP11L2, TDG, TEAD1, TEDC1, TEFM, TEN1,
TEN1-CDK3, TENT2, TFAP4, TFB2M, TFPI2, TFRC, TGFBR2, TGOLN2, THADA, THAP1, THAP10, THBD, THOC1, THOC2, THRAP3, THUMPD1, TIGD1, TIMM17A, TIMM17B, TIMM22, TIMM29, TIMM9, TIPARP, TLCD1, TLE3,
TM2D3, TM4SF4, TMED10, TMED2, TMEM101, TMEM106B, TMEM116, TMEM135, TMEM147, TMEM156, TMEM167B, TMEM179B, TMEM18, TMEM186, TMEM198B, TMEM222, TMEM230, TMEM248, TMEM250, TMEM41A, TMEM69, TMEM79, TMEM9B, TMSB10, TMT1B,
TNFAIP1, TNFRSF10A, TNFRSF10A-DT, TNFRSF10B, TOB2, TOMM5, TOMM70, TOP2A, TOP3A, TOR1AIP1, TOR4A, TOX4, TPK1, TPRKB, TRAM1, TRAPPC12, TRAPPC4, TRIAP1, TRIM25, TRIM37, TRIM41, TRIM52, TRIM6, TRIM6-TRIM34, TRIP4,
TRMT112, TRMT13, TRMT2A, TRMT6, TRMT61B, TRNP1, TRPC4AP, TRUB2, TSC1, TSC22D4, TSFM, TSKU, TSNAX, TSNAX-DISC1, TSPAN4, TSPYL2, TTC28, TTC31, TTC32, TTC4, TTI1, TUFM, TUFT1, TUT1, TXNL1,
TYW5, U2AF2, U2SURP, UBB, UBE2A, UBE2B, UBE2Z, UBE3B, UBLCP1, UBOX5, UBQLN1, UBXN6, UGT2B15, UGT2B7, UIMC1, UNC45A, UNK, UPF2, UPP1, UQCC3, UQCC6, UQCRC2, UQCRQ, USP30, USP32,
USP39, USPL1, UTP3, VCL, VDAC2, VEZT, VIRMA, VMP1, VPS28, VPS29, VPS33A, VPS35L, VPS51, VPS53, VPS72, VPS9D1, VTA1, VTN, VTRNA1-1, VTRNA1-2, VTRNA1-3, WASHC2C, WASHC5, WASL, WBP2,
WBP4, WDFY1, WDPCP, WDR11, WDR24, WDR31, WDR36, WDR43, WDR55, WTAP, XPNPEP3, XRCC5, XTBD1, YIPF2, YME1L1, YTHDF2, ZBED5, ZBTB4, ZBTB40, ZBTB45, ZC3H10, ZC3H15, ZC3H3, ZC3H6, ZCCHC3,
ZER1, ZFAT, ZFP62, ZKSCAN2, ZMPSTE24, ZNF148, ZNF2, ZNF227, ZNF263, ZNF276, ZNF292, ZNF3, ZNF300, ZNF331, ZNF335, ZNF394, ZNF398, ZNF408, ZNF410, ZNF425, ZNF444, ZNF461, ZNF565, ZNF575, ZNF576,
ZNF629, ZNF696, ZNF740, ZNF76, ZNF786, ZNF789, ZNF8, ZNF830, ZNF837, ZNHIT2, ZRANB2, ZSCAN22, ZSWIM7
